# regulation of ethylene-activated signaling pathway

Organism: Arabidopsis thaliana
Source: Gene Ontology annotations
Aspect: biological process
Evidence codes: IBA biological aspect of ancestor; IMP mutant phenotype

Any process that modulates the frequency, rate or extent of ethylene (ethene) signal transduction.

Genes annotated directly (10):
- AT2G41225 (uncharacterized protein): acts upstream of or within, IMP PMID:26220950
- AT4G38495 (chromatin-remodeling complex subunit): involved in, IMP PMID:31418686
- EER4 (Transcription initiation factor TFIID subunit A): acts upstream of or within, IMP PMID:17526916
- LSD1 (LSD1 zinc finger family protein): acts upstream of or within, IMP PMID:18790826
- ORS1 (ORGAN SIZE-like protein): acts upstream of or within, IMP PMID:26220950
- REF6 (relative of early flowering 6): involved in, IMP PMID:31418686
- SFR6 (sensitive to freezing 6): acts upstream of or within, IMP PMID:23064320
- SYD (P-loop containing nucleoside triphosphate hydrolases superfamily protein): involved in, IMP PMID:19079584
- WRKY54 (WRKY DNA-binding protein 54): involved in, IMP PMID:28837631
- WRKY70 (WRKY DNA-binding protein 70): involved in, IMP PMID:28837631

Genes annotated directly: involved in, IBA (8):
AT5G10120 EIL1 AT5G65100 RTE1 RTH EIN3 EIL3 EIL2

Further genes annotated to more specific terms (20):
ETR1 ERS2 PAD4 EOL2 ETR2 ETO1 EOL1 AT4G16535 CTR1 PLS PIN6 ERF3 EBF1 SAB EIN4 HK5 ERS1 ERF4 MYB29 EBF2

Identifier: GO:0010104
Synonyms: regulation of ethene mediated signaling pathway; regulation of ethene mediated signalling pathway; regulation of ethylene mediated signalling pathway
Parent terms: is a regulation of phosphorelay signal transduction system
Regulates: regulates ethylene-activated signaling pathway
Child terms with annotated genes: negative regulation of ethylene-activated signaling pathway (21)
